Breast_Li09_24genes
Homo sapiens, GeneSigDB

Table 2 Function of specific gene marker in the 24-gene signature

Tissue: Breast
Study organism: Human
Platform: Custom cDNA Array
Source paper: PMID 18278552, Genes1

Genes (14):
BAG1 CMC2 CXCR4 ESR1 GSTM3 H4C8 IL18 MELK MMP9 PCNA SCUBE2 SERF1A SPARC VCAM1
